# Mouse 92 Sst

Organism: Mus musculus
Source: Enrichr library Allen Brain Atlas 10x scRNA 2021
Set type: marker genes of a cell type
Resource: https://portal.brain-map.org/

Up-regulated or higher (49):
Loricrin, Acsl1, Acyp2, C1d, C9orf72, Ccdc136, Ccm2, Ckap4, Col25a1, Crebl2, Ctxn2, Cygb, Dusp26, Eef1b2, Fam110b, Fam3c, Frmd3, Gab2, Gemin7, Gfod2, Gm1604a, Gm45846, Gnai2, Gsdme, Hs3st5,
Kantr, Mblac2, Mirg, Nagk, Pde1c, Prmt2, Prokr2, Prune2, Ptpn9, Pygo1, Rab39a, Rasgrp2, Rimklb, Rnf152, Rpl36al, Rps6ka2, Sema3a, Sfxn1, Slc38a2, Slc39a6, Sox2, Tex9, Vat1, Vegfb

Down-regulated or lower (10):
- Brinp1 (bone morphogenic protein/retinoic acid inducible neural specific 1)
- Camk2a (calcium/calmodulin-dependent protein kinase II alpha)
- Dab1 (disabled 1)
- Gabrg3 (gamma-aminobutyric acid type A receptor, subunit gamma 3)
- Kcnj3 (potassium inwardly-rectifying channel, subfamily J, member 3)
- Msra (methionine sulfoxide reductase A)
- Ssbp2 (single-stranded DNA binding protein 2)
- Sv2b (synaptic vesicle glycoprotein 2b)
- Vxn (vexin)
- Zeb2 (zinc finger E-box binding homeobox 2)
